Gene set: si:ch73-60h1
Species: Danio rerio
Database: FishEnrichr library GO Biological Process 2018
Set type: genes annotated to a Gene Ontology biological process

Genes (53):
ahrrb, crtc1b, blm, ilf2, ahr1a, si:ch73-144d13, vdrb, znf711, si:ch73-63e15, trpv6, vdra, crtc1a, dr1, LOC100332847, smad5, ccnt2b, mafk, nfat5b, camta1a, clocka, crtc2, vgll2b, med19b, cdx1b, ahr1b,
LOC101885450, unga, npas4a, camta1b, eny2, ikbkb, dnajc2, fgf1a, med19a, max, zbtb12, LOC100535468, jak2a, npas4b, si:dkey-210j14, crtc3, zgc:113102, ccnt2a, paxbp1, nr3c1, cdk7, maff, npas4l, gata5, nfat5a,
cdk9, zgc:113377, kdm1a
